# protein C inhibitor-thrombin complex

Organism: Homo sapiens
Source: Gene Ontology annotations
Aspect: cellular component
Evidence codes: IDA direct assay

A heterodimeric protein complex that contains protein C inhibitor (SERPINA5) and thrombin (F2); formation of the complex inhibits the serine protease activity of thrombin.

Genes annotated directly (1):
- SERPINA5 (serpin family A member 5): part of, IDA PMID:6323392

Identifier: GO:0036028
Synonyms: PCI-thrombin complex; plasma serine protease inhibitor-thrombin complex; protein C inhibitor-coagulation factor II complex; protein C inhibitor-F2 complex; serpin A5-thrombin complex; SERPINA5-thrombin complex
Parent terms: is a serine protease inhibitor complex
